transcription termination site sequence-specific DNA binding
Homo sapiens, Gene Ontology annotations

Binding to a sequence of DNA that promotes termination by RNA polymerase. The transcribed region might be described as a gene, cistron, or operon.

Identifier: GO:0001147
Parent terms: is a transcription cis-regulatory region binding
Aspect: molecular function
Evidence codes: IBA biological aspect of ancestor; IDA direct assay

Genes annotated directly (2):
- SETX (senataxin): enables, IDA PMID:21700224; IBA
- XRN2 (5'-3' exoribonuclease 2): enables, IDA PMID:21700224
